Vasopressin V1 receptor (V1R)
Therapeutic Target Database, successful target

Synonyms: Vasopressin receptor 1; ADH V1 receptor

Drugs by highest clinical status
Approved: Lypressin (modulator); Menadione (agonist); Mozavaptan (antagonist)
Discontinued in Phase 2: OPC-21268 (antagonist)
